# phosphogluconate dehydrogenase (decarboxylating) activity

Organism: Sus scrofa
Source: Gene Ontology annotations
Aspect: molecular function
Evidence codes: IBA biological aspect of ancestor; IEA electronic annotation; ISS sequence or structural similarity

Catalysis of the reaction: 6-phospho-D-gluconate + NADP+ = D-ribulose 5-phosphate + CO2 + NADPH + H+.

Genes annotated directly (1):
- PGD (phosphogluconate dehydrogenase): enables, IEA; IBA; ISS

Identifier: GO:0004616
Parent terms: is a oxidoreductase activity, acting on the CH-OH group of donors, NAD or NADP as acceptor
